Set: TG(20:1(11Z)/14:1(9Z)/20:2n6)
Species: Homo sapiens
Database: Harmonizome dataset HMDB Metabolites of Enzymes
Link: http://www.hmdb.ca/metabolites/HMDB50439
Set type: metabolite
Association: protein-metabolite associations by manual literature curation
Measurement: association by literature curation

Genes (34):
APOA1 APOA4 APOA5 APOB APOC3 APOE CD36 CEL CES1 CETP CPT1A CPT1B CPT2 DGAT1 DGAT2 LIPA LIPC LIPE LIPF LIPG LPL MGLL MOGAT1 MOGAT2 MOGAT3
MTTP P4HB PLB1 PNLIP PNLIPRP1 PNLIPRP2 PNPLA3 PNPLA4 SLC27A1
